Gene list: sessile
Species: Homo sapiens
Database: Harmonizome dataset GeneRIF Biological Term Annotations
Set type: biological term
Association: gene-biological term associations from literature-supported statements describing functions of genes
Measurement: association by literature curation

Genes (11):
BRAF, CTNNB1, CTNND1, CTSE, EGFR, MIR181B1, MIR181B2, MIR21, MUC6, S100A10, TFF1
